Gene list: Purine catabolism
Species: Homo sapiens
Database: Harmonizome dataset Reactome Pathways 2014
Link: http://www.reactome.org/PathwayBrowser/#/R-HSA-74259
Set type: pathway

Genes (10):
PNP NT5C1B NT5E CAT XDH NT5C1A GDA GPX1 NT5C2 NT5C
